GO term: endocardial cushion formation
Species: Mus musculus
Database: Gene Ontology annotations
Description: The developmental process pertaining to the initial formation of an endocardial cushion. The endocardial cushion is a specialized region of mesenchymal cells that will give rise to the heart septa and valves.
Identifier: GO:0003272
Parent terms: is a anatomical structure formation involved in morphogenesis; part of endocardial cushion morphogenesis
Child terms with annotated genes: epithelial to mesenchymal transition involved in endocardial cushion formation (12); cell migration involved in endocardial cushion formation (4)
Aspect: biological process
Evidence codes: IEA electronic annotation; IGI genetic interaction; IMP mutant phenotype; ISO sequence orthology

Genes annotated directly (12):
- Acvr1 (activin A receptor, type 1): involved in, IMP PMID:16140292
- Aplnr (apelin receptor): involved in, IMP PMID:23603510
- Bmp2 (bone morphogenetic protein 2): involved in, IMP PMID:16730346
- Bmp5 (bone morphogenetic protein 5): involved in, IGI with Bmp7 PMID:10079236
- Bmp7 (bone morphogenetic protein 7): involved in, IGI with Bmp5 PMID:10079236
- Bmpr1a (bone morphogenetic protein receptor, type 1A): acts upstream of or within, IMP PMID:16314491
- Nog (noggin): involved in, IMP (occurs in outflow tract; occurs in atrioventricular canal) PMID:17218603
- Robo1 (roundabout guidance receptor 1): involved in, IGI with Robo2 (part of aortic valve morphogenesis) PMID:25691540; IEA
- Robo2 (roundabout guidance receptor 2): involved in, IGI with Robo1 (part of aortic valve morphogenesis) PMID:25691540; IEA
- Tbx2 (T-box 2): involved in, IEA; ISO
- Tbx20 (T-box 20): involved in, IMP PMID:15843409; IMP PMID:21983003
- Tbx3 (T-box 3): involved in, IEA; ISO

Further genes annotated to more specific terms (13):
Eng, Snai1, Dchs1, Heyl, Smad4, Tmem100, Rbpj, Hey1, Fgf8, Snai2, Msx1, Msx2, Notch1
